Organism: Homo sapiens
Source: ChEA3 tissue library, all tissues
Content: genes co-expressed with the factor in samples of this tissue

Co-expressed genes (300):
KHDC1L, DUXA, RP11-88I21.1, HDGFL1, DPRX, ARGFX, PRAMEF18, PRAMEF19, FAM151A, ZNF280A, PRAMEF20, PRAMEF22, MBD3L2, ZSCAN5B, PRAMEF4, RP11-265D19.6, CTB-25J19.1, PRAMEF25, PRAMEF6, KHDC1P1, PRAMEF17, PRAMEF11, PRAMEF5, MBD3L3, TRIM61,
PRAMEF14, TPRX1, BIK, PRAMEF15, LEUTX, HNRNPCL2, ZSCAN4, TAS1R1, PDCL3, GIP, HNRNPCL1, KLF17, HNRNPCL4, KHDC3L, PRAMEF27, RP11-554D14.4, PRSS58, IL17B, HIPK4, TRIM60, ZNF679, C1DP2, ZNF735, PRAMEF9, TRIM53BP,
SOX15, DPPA5, RP11-321E2.13, CH507-9B2.2, FRAT2, AURKC, ZP4, PABPN1L, DPPA3, BRDT, ZNF723, TMEM92, CCNE1, SPMIP9, DMRTB1, AC009060.1, FOXI3, TRIM75, TEX19, OOEP, TAFA3, ZNF296, C1DP4, NAA11, DPPA2,
RP11-807H22.5, RFPL4A, ACTL8, RP11-432M8.17, PSORS1C2, PKD1L3, TRIM53AP, FMR1NB, RP11-257K9.8, DPPA3P2, SSU72L2, SOAT2, MAJIN, ZNF534, GINS3, PRAMEF1, MT-ND1, DEFB122, GDF9, CCNA1, OXT, OR8G5, SSU72L5, ALPG, AC008810.1,
AL135745.1, NLRP13, GATA6, FIGLA, RHEBL1, DNAJC15, GPATCH3, BATF3, ELOBP2, RPL10L, PRAMEF12, ZP2, IGHVII-44-2, RP11-113K21.3, PLAAT5, AC073333.1, HTR3C, NANOGNB, MANSC4, ZP1, FAM162B, LRRC38, TUBBP5, ZNF728, NLRP4,
CFAP58, AC005682.6, RP11-748H22.1, MEIOSIN, SLC6A5, ZNF581, OVOL2, RPP25, HNRNPCL3, TOR1B, LYPD4, SNAPC2, AC012512.1, TUBB7P, H1-8, ZNF479, TGIF2-RAB5IF, GTF2A1L, ATP1B3P1, AC026248.1, CNBD1, RBP7, FXYD4, RTP3, CCNB1,
ZIM3, EOLA2, MFSD2A, C19orf53, YRDC, HNRNPA1P8, TRIM43B, PLPP2, RP11-402P6.12, SSU72L4, MRPL12, KPNA7, OR8G3, TUBB8P7, SLC35E4, MTMR14, MEIKIN, EFNA4, SLC6A8, KHDC1, ASS1P11, PCP4L1, RBMY1A1, TLE6, NLRP9,
HYLS1, MLNR, MKRN6P, RP11-561N12.2, EZHIP, AC004813.1, TEAD4, TUBB8P11, TIMM8A, TUBB8P6, GPHA2, MSRA, PAGE2B, ZNF593, NLRP11, AL136097.1, COX7B2, PFDN1, CENPA, HAVCR1, PDCD2L, SPPL3, RHOXF2B, PARL, ZAR1L,
SSX2, SIAH1, TUBB8P8, ABCC6P1, YPEL2, KNSTRN, MFAP1, HSF2BP, SERTAD3, RNF113A, ATG5, TRIM43CP, MYBL2, ZAR1, MAEL, CCDC86, COX4I2, SPDYC, NLRP2, ETNPPL, SSX4, SSX4B, HPDL, CDK7, RPS5,
TWNK, MAGEB3, DNMT3L, TTC9C, ZNF511-PRAP1, FKBPL, ZP3, CDIPT, RBM46, KLRG2, POP7, ZFYVE1, SLC38A8, UBE2C, NLRP5, RP11-723O4.6, RP11-1217F2.22, PSPC1, SPESP1, TECTA, BOD1, SERTAD1, OOSP2, BAK1, RFPL1,
DNMT1, BZW1P2, TRPC7, SRM, FAM228A, PNLDC1, YY1, RIIAD1, TPRXL, ACCSL, THAP11, ADAD1, NRBF2, CTSV, EBLN1, RPS13, RP11-466H18.1, SNF8, CXorf49, CXorf49B, UTP14A, RBPMS2, ARL4D, RP11-366M4.19, PPRC1,
SPMAP2, TUBB8P4, ZNF574, HROB, ABCF2, RP1-253B10.1, WDR45, TUBB8B, ATG16L1, AC004057.1, BYSL, UQCC4, MRPL44, ZNF416, MRPL34, PHF23, ATG9B, PRR13, NOB1, FKBP6, AKIRIN2, AK4P1, PADI6, GFOD1, ATG3

Transcription factor: FOXR1 (forkhead box R1)
